regulation of monoatomic anion transport
Homo sapiens, Gene Ontology annotations

Any process that modulates the frequency, rate or extent of the directed movement of anions, atoms or small molecules with a net negative charge into, out of or within a cell, or between cells, by means of some agent such as a transporter or pore.

Identifier: GO:0044070
Parent terms: is a regulation of monoatomic ion transport
Regulates: regulates monoatomic anion transport
Child terms with annotated genes: negative regulation of monoatomic anion transport (3); positive regulation of monoatomic anion transport (2); regulation of monoatomic anion transmembrane transport (4); regulation of chloride transport (3)
Aspect: biological process
Evidence codes: IDA direct assay; IMP mutant phenotype; ISS sequence or structural similarity

Genes annotated directly (4):
- CA2 (carbonic anhydrase 2): involved in, IDA PMID:15990874
- PDZK1 (PDZ domain containing 1): involved in, ISS
- RAB11B (RAB11B, member RAS oncogene family): involved in, IMP PMID:19244346
- STC1 (stanniocalcin 1): involved in, IDA (has input phosphate(3-)) PMID:16377640

Further genes annotated to more specific terms (8):
ABCB1, GABRE, ATP8B1, TRPA1, TCAF2, TCAF1, GOPC, TCAF2C
